# MicroRNAs in cancer

Organism: Mus musculus
Source: miEAA, KEGG mature

microRNAs (320):
mmu-let-7a-5p, mmu-let-7b-5p, mmu-let-7c-5p, mmu-let-7d-5p, mmu-let-7e-5p, mmu-let-7f-5p, mmu-let-7g-5p, mmu-let-7i-5p, mmu-miR-101a-3p, mmu-miR-103-3p, mmu-miR-106a-5p, mmu-miR-106b-5p, mmu-miR-107-3p, mmu-miR-10a-5p, mmu-miR-10b-5p, mmu-miR-1187, mmu-miR-1188-5p, mmu-miR-1191a, mmu-miR-1192, mmu-miR-1195, mmu-miR-1198-5p, mmu-miR-1199-5p, mmu-miR-122-5p, mmu-miR-124-3p, mmu-miR-124-5p,
mmu-miR-1251-5p, mmu-miR-125a-5p, mmu-miR-125b-5p, mmu-miR-1264-3p, mmu-miR-126a-3p, mmu-miR-126a-5p, mmu-miR-128-3p, mmu-miR-129-5p, mmu-miR-130a-3p, mmu-miR-132-3p, mmu-miR-133a-3p, mmu-miR-134-5p, mmu-miR-136-5p, mmu-miR-137-3p, mmu-miR-138-5p, mmu-miR-139-5p, mmu-miR-140-5p, mmu-miR-141-3p, mmu-miR-142a-3p, mmu-miR-143-3p, mmu-miR-143-5p, mmu-miR-144-3p, mmu-miR-145a-5p, mmu-miR-146a-3p, mmu-miR-146a-5p,
mmu-miR-146b-5p, mmu-miR-148a-3p, mmu-miR-148b-3p, mmu-miR-149-5p, mmu-miR-150-5p, mmu-miR-152-3p, mmu-miR-155-3p, mmu-miR-155-5p, mmu-miR-15a-5p, mmu-miR-15b-5p, mmu-miR-16-5p, mmu-miR-17-3p, mmu-miR-17-5p, mmu-miR-181a-5p, mmu-miR-181b-5p, mmu-miR-183-5p, mmu-miR-1843b-5p, mmu-miR-185-5p, mmu-miR-188-3p, mmu-miR-188-5p, mmu-miR-1894-5p, mmu-miR-1896, mmu-miR-1897-5p, mmu-miR-1898, mmu-miR-18a-5p,
mmu-miR-1904, mmu-miR-1912-3p, mmu-miR-192-5p, mmu-miR-1927, mmu-miR-1941-3p, mmu-miR-1941-5p, mmu-miR-1948-3p, mmu-miR-1953, mmu-miR-1958, mmu-miR-195a-5p, mmu-miR-1960, mmu-miR-1961, mmu-miR-196a-5p, mmu-miR-1970, mmu-miR-199a-5p, mmu-miR-19a-3p, mmu-miR-19b-3p, mmu-miR-1a-3p, mmu-miR-1b-5p, mmu-miR-200a-3p, mmu-miR-200b-3p, mmu-miR-200c-3p, mmu-miR-202-3p, mmu-miR-203-3p, mmu-miR-204-5p,
mmu-miR-205-5p, mmu-miR-206-3p, mmu-miR-208a-3p, mmu-miR-208a-5p, mmu-miR-208b-3p, mmu-miR-20a-5p, mmu-miR-20b-5p, mmu-miR-210-3p, mmu-miR-211-5p, mmu-miR-212-3p, mmu-miR-2136, mmu-miR-214-3p, mmu-miR-215-5p, mmu-miR-216a-5p, mmu-miR-217-5p, mmu-miR-219a-5p, mmu-miR-21a-5p, mmu-miR-22-3p, mmu-miR-221-3p, mmu-miR-222-3p, mmu-miR-223-3p, mmu-miR-23a-3p, mmu-miR-23a-5p, mmu-miR-23b-3p, mmu-miR-24-3p,
mmu-miR-26a-5p, mmu-miR-26b-5p, mmu-miR-27a-3p, mmu-miR-2861, mmu-miR-290a-5p, mmu-miR-291a-3p, mmu-miR-291b-3p, mmu-miR-292a-5p, mmu-miR-294-3p, mmu-miR-295-3p, mmu-miR-296-5p, mmu-miR-297a-5p, mmu-miR-297b-3p, mmu-miR-297b-5p, mmu-miR-297c-5p, mmu-miR-298-5p, mmu-miR-29a-3p, mmu-miR-29a-5p, mmu-miR-29b-1-5p, mmu-miR-29b-3p, mmu-miR-29c-3p, mmu-miR-301a-3p, mmu-miR-301b-3p, mmu-miR-302a-3p, mmu-miR-302d-3p,
mmu-miR-3057-3p, mmu-miR-3057-5p, mmu-miR-3061-3p, mmu-miR-3064-5p, mmu-miR-3071-5p, mmu-miR-3074-1-3p, mmu-miR-3082-5p, mmu-miR-3085-3p, mmu-miR-3086-3p, mmu-miR-3088-3p, mmu-miR-3089-5p, mmu-miR-3090-3p, mmu-miR-3095-5p, mmu-miR-3098-3p, mmu-miR-30a-5p, mmu-miR-30c-5p, mmu-miR-30e-5p, mmu-miR-31-5p, mmu-miR-3100-3p, mmu-miR-3100-5p, mmu-miR-3102-3p, mmu-miR-3105-3p, mmu-miR-320-3p, mmu-miR-323-3p, mmu-miR-324-3p,
mmu-miR-329-3p, mmu-miR-33-5p, mmu-miR-335-3p, mmu-miR-338-5p, mmu-miR-339-5p, mmu-miR-340-5p, mmu-miR-342-3p, mmu-miR-344-3p, mmu-miR-344c-3p, mmu-miR-344d-3p, mmu-miR-344e-3p, mmu-miR-344f-3p, mmu-miR-3473a, mmu-miR-3473c, mmu-miR-34a-3p, mmu-miR-34a-5p, mmu-miR-34b-5p, mmu-miR-34c-5p, mmu-miR-351-5p, mmu-miR-361-5p, mmu-miR-362-3p, mmu-miR-362-5p, mmu-miR-365-3p, mmu-miR-369-3p, mmu-miR-370-3p,
mmu-miR-374b-5p, mmu-miR-376b-3p, mmu-miR-376c-3p, mmu-miR-377-3p, mmu-miR-378a-3p, mmu-miR-380-3p, mmu-miR-381-3p, mmu-miR-384-3p, mmu-miR-3965, mmu-miR-3971, mmu-miR-410-3p, mmu-miR-425-5p, mmu-miR-429-3p, mmu-miR-433-3p, mmu-miR-449a-5p, mmu-miR-450b-3p, mmu-miR-451a, mmu-miR-466a-3p, mmu-miR-466a-5p, mmu-miR-466b-3p, mmu-miR-466c-3p, mmu-miR-466d-3p, mmu-miR-466d-5p, mmu-miR-466e-3p, mmu-miR-466e-5p,
mmu-miR-466f-3p, mmu-miR-466f-5p, mmu-miR-466h-5p, mmu-miR-466i-3p, mmu-miR-466i-5p, mmu-miR-466j, mmu-miR-466k, mmu-miR-466l-3p, mmu-miR-466l-5p, mmu-miR-466m-3p, mmu-miR-466m-5p, mmu-miR-466n-3p, mmu-miR-466n-5p, mmu-miR-466o-3p, mmu-miR-466p-3p, mmu-miR-466p-5p, mmu-miR-466q, mmu-miR-467f, mmu-miR-467g, mmu-miR-486a-5p, mmu-miR-486b-5p, mmu-miR-494-3p, mmu-miR-495-3p, mmu-miR-497a-5p, mmu-miR-499-5p,
mmu-miR-500-3p, mmu-miR-501-3p, mmu-miR-503-5p, mmu-miR-5098, mmu-miR-5101, mmu-miR-511-3p, mmu-miR-511-5p, mmu-miR-5110, mmu-miR-5113, mmu-miR-5125, mmu-miR-5126, mmu-miR-5135, mmu-miR-532-5p, mmu-miR-539-3p, mmu-miR-539-5p, mmu-miR-540-3p, mmu-miR-541-5p, mmu-miR-542-3p, mmu-miR-543-3p, mmu-miR-544-3p, mmu-miR-547-3p, mmu-miR-568, mmu-miR-590-3p, mmu-miR-590-5p, mmu-miR-599,
mmu-miR-615-5p, mmu-miR-654-3p, mmu-miR-666-3p, mmu-miR-666-5p, mmu-miR-669a-3-3p, mmu-miR-669a-3p, mmu-miR-669b-5p, mmu-miR-669c-3p, mmu-miR-669d-5p, mmu-miR-669f-3p, mmu-miR-669m-3p, mmu-miR-669m-5p, mmu-miR-669o-3p, mmu-miR-670-5p, mmu-miR-672-3p, mmu-miR-677-5p, mmu-miR-687, mmu-miR-692, mmu-miR-694, mmu-miR-696, mmu-miR-703, mmu-miR-704, mmu-miR-706, mmu-miR-709, mmu-miR-712-5p,
mmu-miR-717, mmu-miR-741-3p, mmu-miR-744-5p, mmu-miR-758-3p, mmu-miR-759, mmu-miR-762, mmu-miR-767, mmu-miR-7a-1-3p, mmu-miR-7a-2-3p, mmu-miR-7a-5p, mmu-miR-7b-5p, mmu-miR-873a-5p, mmu-miR-876-5p, mmu-miR-878-5p, mmu-miR-882, mmu-miR-9-5p, mmu-miR-92a-3p, mmu-miR-93-5p, mmu-miR-98-5p, mmu-miR-99b-5p
